Organism: Homo sapiens
Source: Harmonizome dataset COMPARTMENTS Text-mining Protein Localization Evidence Scores
Set type: cellular component
Association: protein-cellular component associations from automated text-mining of biomedical literature
Measurement: association by text-mining

Genes (42):
- RNF4 (ring finger protein 4)
- NFATC2IP (nuclear factor of activated T cells 2 interacting protein)
- SUMO3 (small ubiquitin like modifier 3)
- RNF111 (ring finger protein 111)
- SUMO2 (small ubiquitin like modifier 2)
- ARK2C (arkadia (RNF111) C-terminal like ring finger ubiquitin ligase 2C)
- ARK2N (arkadia (RNF111) N-terminal like PKA signaling regulator 2N)
- PEDS1 (plasmanylethanolamine desaturase 1)
- UBE2W (ubiquitin conjugating enzyme E2 W)
- PEDS1-UBE2V1 (PEDS1-UBE2V1 readthrough)
- SENP6 (SUMO specific peptidase 6)
- UBE2D2 (ubiquitin conjugating enzyme E2 D2)
- CBX4 (chromobox 4)
- MUS81 (MUS81 structure-specific endonuclease subunit)
- RAD18 (RAD18 E3 ubiquitin protein ligase)
- NSMCE2 (NSE2 SUMO ligase component of SMC5/6 complex)
- BTAF1 (B-TFIID TATA-box binding protein associated factor 1)
- TDP1 (tyrosyl-DNA phosphodiesterase 1)
- PIAS2 (protein inhibitor of activated STAT 2)
- PIAS4 (protein inhibitor of activated STAT 4)
- PRKN (parkin RBR E3 ubiquitin protein ligase)
- SENP1 (SUMO specific peptidase 1)
- CENPH (centromere protein H)
- PIAS1 (protein inhibitor of activated STAT 1)
- UBE2I (ubiquitin conjugating enzyme E2 I)
- NPLOC4 (NPL4 homolog, ubiquitin recognition factor)
- RAD52 (RAD52 DNA repair protein)
- HSPA1B (heat shock protein family A (Hsp70) member 1B)
- UBE2H (ubiquitin conjugating enzyme E2 H)
- REV3L (REV3 like, DNA directed polymerase zeta catalytic subunit)
- SMARCA2 (SWI/SNF related BAF chromatin remodeling complex subunit ATPase 2)
- ISG15 (ISG15 ubiquitin like modifier)
- SMARCA4 (SWI/SNF related BAF chromatin remodeling complex subunit ATPase 4)
- UBE2N (ubiquitin conjugating enzyme E2 N)
- HSPA1A (heat shock protein family A (Hsp70) member 1A)
- RAD21 (RAD21 cohesin complex component)
- XPC (XPC complex subunit, DNA damage recognition and repair factor)
- SLC17A5 (solute carrier family 17 member 5)
- AXIN1 (axin 1)
- CLIP1 (CAP-Gly domain containing linker protein 1)
- CFTR (CF transmembrane conductance regulator)
- PML (PML nuclear body scaffold)

Set: sumo-targeted ubiquitin ligase complex
A nuclear ubiquitin ligase complex that specifically targets SUMOylated proteins; the complex is formed of homodimers or heterodimers of RNF4 family ubiquitin ligases and is conserved in eukaryotes. (Gene Ontology, GO_0033768)
